Organism: Homo sapiens
Source: Enrichr library InterPro Domains 2019
Set type: genes whose proteins contain a domain or belong to a family
Resource: https://www.ebi.ac.uk/interpro/

Genes (16):
CACYBP, CHORDC1, CYB5R4, DNAAF11, DNAAF4, HACD3, ITGB1BP2, NUDC, NUDCD1, NUDCD2, NUDCD3, PTGES3, PTGES3L, SHQ1, SUGT1, USP19

Set: CS domain
